carbohydrate transmembrane transporter activity
Homo sapiens, Harmonizome dataset GO Molecular Function Annotations 2015

Catalysis of the transfer of carbohydrate from one side of the membrane to the other. (Gene Ontology, GO_0015144)

Link: http://amigo.geneontology.org/amigo/term/GO:0015144
Set type: molecular function

Genes (33):
AQP7, SLC2A8, SLC2A6, SLC5A2, SLC2A5, AQP10, PPBP, SLC17A5, AQP1, AQP4, SLC35A4, AQP9, SLC35A1, AQP8, SLC23A1, AQP3, AQP5, SLC35A2, SLC2A14, SLC2A10, AQP2, SLC5A1, AQP6, SLC23A2, M6PR,
SLC2A1, SLC2A3, SLC35A3, SLC2A4, SLC2A9, MIP, SLC35A5, SLC2A2
